GO term: ubiquitin-dependent protein catabolic process via the N-end rule pathway
Species: Aspergillus nidulans FGSC A4
Database: Gene Ontology annotations
Description: The chemical reactions and pathways resulting in the breakdown of a protein or peptide covalently tagged with ubiquitin, via the N-end rule pathway. In the N-end rule pathway, destabilizing N-terminal residues (N-degrons) in substrates are recognized by E3 ligases (N-recognins), whereupon the substrates are linked to ubiquitin and then delivered to the proteasome for degradation.
Identifier: GO:0071596
Synonyms: ubiquitin-dependent protein breakdown via the N-end rule pathway; ubiquitin-dependent protein catabolism via the N-end rule pathway; ubiquitin-dependent protein degradation via the N-end rule pathway
Parent terms: is a proteasome-mediated ubiquitin-dependent protein catabolic process
Aspect: biological process
Evidence codes: IBA biological aspect of ancestor; IEA electronic annotation

Genes annotated directly (2):
- ANIA_01995 (uncharacterized protein): involved in, IBA
- ANIA_03923 (putative ubiquitin-protein ligase E3 component (UBR1)): involved in, IBA; IEA
